Organism: Homo sapiens
Source: Enrichr library DisGeNET
Set type: genes associated with a disease
Resource: https://www.disgenet.org

Genes (11):
ELN HMOX1 CYP2A6 TGFB1 TNF MMP12 SERPINA1 EPHX1 MMP2 ITGB6 MMP9

Gene set: Focal Emphysema
